LINC02713
Homo sapiens, Enrichr library lncHUB lncRNA Co-Expression

Set type: genes whose expression correlates most with the named gene across public RNA-seq samples
Resource: https://amp.pharm.mssm.edu/lnchub/

Genes (100):
ZNF716, NANOS3, PIWIL2, IQCF5, M6PR, LUZP4, PSEN1, TCL1A, ACTRT1, ZFP42, NUFIP1, PPID, MAGEB1, IL12B, DAZL, RPL10L, FAM124B, RTRAF, PHTF2, SIPA1L1, SPMIP9, MED6, SALL4, SOCS4, OR4F6,
OR4F15, POU5F1, ZNF676, ZNF578, NEK9, RBMXL3, SPART, GIP, PHC1, ATP11C, DCAF4L1, UNG, DMRT1, ERVW-1, ANHX, RBMXL2, C13orf42, SMARCA5, OR7E24, VIPAS39, TCL1B, ALKBH1, NR6A1, CLEC6A, C19orf85,
NANOG, ERCC6L, VENTX, GDI2, ZNF99, L1TD1, AEN, VRTN, SACS, CLEC4D, IQCF1, ZNF492, TULP3, ZNF729, ZNF560, SLC2A14, CPEB1, SNW1, TBPL2, NLRP9, DDX4, NFE4, WDHD1, DCAF4L2, ZNF705B,
HERC5, TGIF2LY, CCDC77, NID2, NANOGP8, PRR23A, TRIML2, ZNF534, GABRA3, DDX43, RNF17, AHSA1, KHDC3L, ANGEL1, RIOX1, PCNX1, G2E3, MKRN1, REDIC1, HDGFL1, WDR62, HYAL4, ZNF705D, IGSF5, GDPD4
